ACVR1 (activin A receptor type 1)
Homo sapiens, KEA3, PIPs library

Content: binding partners predicted by PIPs

Interacting proteins (7):
- ACVR1B (activin A receptor type 1B)
- BMPR1B (bone morphogenetic protein receptor type 1B)
- ACVR2A (activin A receptor type 2A)
- INHBB (inhibin subunit beta B)
- INHBA (inhibin subunit beta A)
- ACVR2B (activin A receptor type 2B)
- ACVR1C (activin A receptor type 1C)
